oligospermia
Rattus norvegicus, Rat Genome Database disease ontology annotations

A male fertility issue defined as a low sperm concentration in the ejaculate.

Identifier: DOID:14228
Synonyms: hypospermatogeneses; hypospermatogenesis; Low Sperm Count; low sperm counts; oligozoospermia
Parent terms: is a male infertility
Child terms with annotated genes: primary ciliary dyskinesia 55 (2); oligoasthenoteratozoospermia (14); hypogonadotropic hypogonadism 24 without anosmia (1); CRYPTOZOOSPERMIA (5)
Evidence codes: IAGP association of genotype and phenotype; ISO sequence orthology

Genes annotated directly (32):
- Bckdk (branched chain ketoacid dehydrogenase kinase): IAGP PMID:27472223
- Brdt (bromodomain testis associated): susceptibility, ISO PMID:22016351
- Brwd1 (bromodomain and WD repeat domain containing 1): ISO from CTD PMID:18353305
- Bscl2 (BSCL2 lipid droplet biogenesis associated, seipin): ISO from CTD PMID:26181198
- Cdc14a (cell division cycle 14A): ISO from CTD PMID:29293958
- Cdk16 (cyclin-dependent kinase 16): ISO from ClinVar PMID:22184064
- Cfap43 (cilia and flagella associated protein 43): ISO from ClinVar PMID:25741868
- Cga (glycoprotein hormones, alpha polypeptide): ISO from CTD PMID:16483355
- Cul4b (cullin 4B): ISO from ClinVar PMID:25741868
- Dicer1 (dicer 1 ribonuclease III): ISO from CTD PMID:22381205
- Dnah1 (dynein, axonemal, heavy chain 1): ISO from ClinVar PMID:15838840
- Dnah10 (dynein, axonemal, heavy chain 10): ISO from ClinVar PMID:25741868
- Esr1 (estrogen receptor 1): ISO from CTD PMID:20833731
- Fshb (follicle stimulating hormone subunit beta): ISO from CTD PMID:4607150
- Gtf2h1 (general transcription factor IIH subunit 1): ISO from ClinVar PMID:25741868
- Hoxd13 (homeo box D13): ISO from ClinVar PMID:22233338
- Kif3b (kinesin family member 3B): ISO from ClinVar
- Mad2l2 (mitotic arrest deficient 2 like 2): ISO from ClinVar PMID:25741868
- Nos3 (nitric oxide synthase 3): ISO from CTD PMID:29983398
- Nr0b1 (nuclear receptor subfamily 0, group B, member 1): ISO from CTD PMID:23384712
- Piwil4 (piwi-like RNA-mediated gene silencing 4): ISO from CTD PMID:20940137
- Pmfbp1 (polyamine modulated factor 1 binding protein 1): ISO from ClinVar PMID:25741868
- Sack1f (scaffolding CK1 anchoring protein F): ISO from ClinVar PMID:25741868
- Sprtn (SprT-like N-terminal domain): ISO from ClinVar PMID:25741868
- Taf7l (TATA-box binding protein associated factor 7-like): ISO from ClinVar PMID:25741868
- Tbc1d25 (TBC1 domain family, member 25): ISO from ClinVar
- Tert (telomerase reverse transcriptase): ISO from CTD PMID:37579952
- Tex15 (testis expressed 15, meiosis and synapsis associated): ISO from ClinVar PMID:25741868
- Tpcn1 (two pore segment channel 1): ISO from CTD PMID:24451262
- Ttc21a (tetratricopeptide repeat domain 21A): ISO from ClinVar PMID:25741868
- Usp26 (ubiquitin specific peptidase 26): ISO from ClinVar PMID:25741868
- Ythdc2 (YTH N6-methyladenosine RNA binding protein C2): ISO from CTD PMID:34822792

Further genes annotated to more specific terms (20):
Agfg1, Ar, Bcorl1, Ccdc157, Cfap221, Cfap58, Cfap61, Cfap70, Dmc1, Klhl33, Mdc1, Mlh3, Mlx, Pgk1, Poc1b, Ppp4c, Sos1, Spata20, Tcfl5, Trim71
